GO term: pre-miRNA export from nucleus
Species: Canis lupus familiaris
Database: Gene Ontology annotations
Description: Transport of pre-microRNAs (pre-miRNAs) from the nucleus to the cytoplasm. Pre-miRNAs are a ~60-70 nucleotide stem loop intermediate in miRNA production, produced by the nuclear cleavage of a primary miRNA (pri-mRNA) transcript. Pre-miRNAs are transported from the nucleus to the cytoplasm where further cleavage occurs to produce a mature miRNA product.
Identifier: GO:0035281
Synonyms: pre-microRNA export from cell nucleus; pre-microRNA export out of nucleus; pre-microRNA transport from nucleus to cytoplasm; pre-microRNA-nucleus export
Parent terms: is a RNA export from nucleus; part of miRNA-mediated post-transcriptional gene silencing
Aspect: biological process
Evidence codes: NAS non-traceable author statement

Genes annotated directly (1):
- RAN (RAN, member RAS oncogene family): involved in, NAS PMID:19965479
